# postsynapse to nucleus signaling pathway

Organism: Homo sapiens
Source: SynGO

Annotated genes (14):
- CAMK4 (calcium/calmodulin dependent protein kinase IV): PMID 10964952 (intacttissue, field, wb, knockout)
- STAT3 (signal transducer and activator of transcription 3): PMID 22284190 (intacttissue, cultneuron, confocal, wb, generic, antibody)
- RNF10 (ring finger protein 10): PMID 26977767 (cultneuron, confocal, frap, wb, generic, rnai, overexpression, antibody)
- KPNA1 (karyopherin subunit alpha 1): PMID 15603742 (intacttissue, cultneuron, confocal, antibody)
- ABI1 (abl interactor 1): PMID 17304222 (intacttissue, cultneuron, nonneuron, confocal, wffluo, wb, generic, elisa, overexpression, antibody)
- CRTC1 (CREB regulated transcription coactivator 1): PMID 22770221 (intacttissue, cultneuron, confocal, wb, rnai, overexpression, antagonist, antibody)
- NRG1 (neuregulin 1): PMID 15494726 (intacttissue, confocal, chip, overexpression, antibody)
- HTT (huntingtin): PMID 20739295 (intacttissue, cultneuron, 2photon, wb, generic, knockout, rnai, antibody)
- NSMF (NMDA receptor synaptonuclear signaling and neuronal migration factor): PMID 23452857 (cultneuron, confocal, wffluo, photoconversion, overexpression, antibody)
- RELA (RELA proto-oncogene, NF-kB subunit): PMID 12947408 (cultneuron, frap, overexpression)
- PRR7 (proline rich 7, synaptic): PMID 27458189 (cultneuron, confocal, frap, overexpression, antibody)
- CABP1 (calcium binding protein 1): PMID 18303947 (cultneuron, nonneuron, cellfree, confocal, wb, ip, y2h, rnai, overexpression, antibody)
- KPNA2 (karyopherin subunit alpha 2): PMID 15603742 (cultneuron, confocal, overexpression, antibody); PMID 18303947 (cultneuron, confocal, antibody)
- ANKS1B (ankyrin repeat and sterile alpha motif domain containing 1B): PMID 17334360 (cultneuron, nonneuron, wffluo, wb, generic, rnai, overexpression, antagonist, antibody)

GO term: GO:0099527
